# BoneMarrow_Zhan07_458genes

Organism: Homo sapiens
Source: GeneSigDB
Tissue: Bone Marrow
Study organism: Human
Platform: affy_U133Plus2
Source paper: PMID 17023574, TableS21

Table S2. Genes significantly differentially expressed between MGUS and MM Note: + Score means higher expression in MM than in MGUS.

Genes (378):
AASDHPPT, ABCC10, ABCE1, AC004017.1, AC012379.1, AC020659.1, AC073346.2, AC096579.7, AC104698.1, AC130352.1, ACAD8, ACBD6, ACSL4, ACTR5, ADPGK, AFG2B, AGK, AIMP1, AK2, ALG3, ALKBH2, AMN, ANKRD12, APTX, ARV1,
ASF1A, ATG4C, ATP11B, ATP13A1, ATP13A3, ATP5MC3, AVEN, B3GAT3, BANP, BCL11A, BLOC1S6, BNIP3L, BRIX1, BUB3, C1orf115, C1QBP, C1QTNF3, C5orf24, CACTIN, CARNMT1, CBR4, CCDC125, CCSAP, CCT3, CD52,
CD69, CD74, CD79A, CDC37L1, CDK2AP1, CDK9, CDKN1C, CFAP68, CFL1, CHAC2, CHML, CHSY1, CMSS1, CMTM8, COX20, CSGALNACT1, CSNK1A1, CTD-2514K5.2, CX3CR1, CYFIP2, CYP2R1, CYTH2, DARS1, DBF4, DBI,
DDR1, DDX21, DIMT1, DKC1, DKK1, DNAAF4, DNAJC21, DONSON, DOT1L, DPY19L3, ECT2, EDEM3, EEF1E1, EGLN1, ELK4, EMC7, EPB41, ETS1, FADS3, FAM120A, FAM174A, FAM30A, FAM53B, FANCL, FASTKD3,
FBLN2, FBXO16, FBXO22, FKBP7, FLT1, FNBP1, FNBP4, FOXO1, GANAB, GAPDH, GART, GET3, GFOD3P, GGH, GJA9, GLCCI1, GLMP, GNA11, GNAQ, GOLM2, GPI, GRSF1, GTF2H2C, H1-2, H2AC19,
H2AC6, H2BC10, H2BC21, H2BC4, H2BC7, H4C4, HACD3, HBA1, HBB, HNRNPLL, HNRNPU, HSPA9, HYI, IDH3A, IFI16, IFRD2, IGHA1, IGHGP, IGHV3-30, IGHV4-61, IGHV5-78, IGIP, IGLL5, IGLV4-3, IKZF4,
IL10RA, ING1, INO80, INTS13, IPO7, ITFG1, J01415.21, KB-431C1.4, KCTD18, KIF11, KLF2, KLF7, KLHL20, KLHL22, KRIT1, KRR1, L3MBTL2, LAP3, LARS1, LEF1, LIN7C, LIN9, LPIN2, LSM5, LTAP1,
LY9, LYPLAL1, MAD2L1, MAN2A1, MANEA, MAPKAP1, MAPKAPK2, MBLAC2, MBTPS2, MDM2, METRNL, MIMS2, MORC1, MPC2, MROH1, MRPL15, MRPL24, MRPL32, MRPL50, MS4A1, MSANTD4, MTHFD2L, MTPAP, MTSS1, MYB,
MYO1G, MYO6, NADK2, NBEA, NCAPD3, NDC1, NFATC1, NFATC2IP, NFS1, NIFK, NIPA2, NIPSNAP3A, NME1-NME2, NMNAT3, NOD2, NUDT19, NXT2, ODAD3, OGT, OTUD4, OTUD6B, OXR1, PABIR2, PAICS, PARP15,
PATJ, PAX5, PDE4B, PFDN4, PGK1, PHF19, PHF20, PHLDB2, PIGM, PIK3AP1, PIK3CD, PILRB, PKM, PLPP1, PLPP3, PLRG1, PLSCR1, PNO1, POLD2, POLE3, POLK, POLR1F, PPA2, PPIB, PRC1,
PRDM2, PRKRA, PRPF4, PSMA2, PTP4A1, PTPRJ, PURPL, RAP2C, RARA, RASD1, RASEF, RBM8A, RCN2, RGS3, RIOX2, RIPK3, RNF14, ROBO4, RP11-322M19.1, RP11-368J21.2, RP11-622K12.1, RP4-761I2.2, RPL37A, RPP25, RPP40,
RPS11, RPS27A, RRAS2, RRM2, RRN3, RRP1B, SAP30, SCAMP1, SCUBE3, SDE2, SH3BGRL, SH3BP5, SIAE, SIGMAR1, SIPA1, SIRPA, SLC10A3, SLC15A3, SLC25A32, SLC25A39, SLC30A1, SLC35D4, SLC35E3, SLC38A7, SLC39A8,
SLC71A2, SLC7A7, SLC9B2, SMAD5, SNHG15, SNN, SNX15, SPATS2L, SPINT2, SREK1IP1, SRFBP1, SRPK2, SSBP1, SSR3, ST3GAL6, STXBP6, SUB1, SUCLG2, SUMF2, SVIP, TAPBPL, TCERG1, TGIF1, THOP1, THUMPD3,
TIMM21, TIPRL, TLNRD1, TMED5, TMEM132D-AS1, TMEM147, TMEM168, TMEM192, TMEM212, TMEM231, TMEM259, TMEM267, TMEM33, TMEM97, TMOD3, TNFRSF1A, TOPORS, TPK1, TRAF3, TRIM15, TRIM65, TRIM7, TRPS1, TSNAX-DT, TTC13,
TWNK, TXN, UBA2, UBE2D4, UBE3C, USP16, UTP4, UXS1, VDAC1, VPREB3, WASF2, WDR12, XIST, XPO1, ZBED3, ZBTB21, ZBTB35, ZC3H15, ZCCHC2, ZFAND5, ZMAT3, ZNF367, ZNF415, ZNF43, ZNF740,
ZNF763, ZNG1A, ZNG1F
